Organism: Homo sapiens
Source: DisGeNET, all sources
Class: Disease or Syndrome

Score 0.3 or more (2):
MYO7A USH1C

Score below 0.1, mostly text-mined (6):
ASCL1, FGL1, HPS1, AP3B1, ASH1L, USH1G

Disease: Usher syndrome, type 1B
UMLS: C2931206
